Transcription factor: CDX4 (caudal type homeobox 4)
Species: Homo sapiens
Database: ChEA3 tissue library, retina
Content: genes co-expressed with the factor in samples of this tissue

Co-expressed genes (300):
DASS-312M4.10, IGLV5-48, XTBD1P2, SRIP1, EFL1P2, TAAR6, MMRN1, COL9A1, CCDC182, OR5AO1P, RP11-57G22.1, IRS4, SERTM2, ELAVL4, OR5A2, ATOH7, AC104389.1, RP6-24A23.6, SLC18A2, AC011225.1, DCAF12L1, RAB31, AC083760.1, POU4F2, RP11-378I6.3,
AC073091.2, RP5-1100H13.3, IGLV3-29, NHLH2, KLHL1, FGF19, SLC6A2, SAA3P, SIT1, CIMIP1, U82670.9, KRT9, CYP4A44P, ADAM11, DPRXP7, RP11-561C5.7, DUX4L46, ELAVL2, RP11-12N13.2, RHOXF1P2, DCC, KLHL14, SP8, DLX1, CTD-3214H19.16,
ENOX2, HEY1, AC125238.3, GAP43, OR5G5P, ONECUT2, CCIN, HMGCS1, TEKT1, RP1-197O17.3, RP11-1259L22.2, S1PR3, HCRT, NUP62CL, GNAT3, LGR5, DBIP2, CFAP95, CTC-278L1.1, MLN, SLC38A4, ACAT2, POU6F2, TEX26, RP11-90P16.1,
SYT7, DEFA8P, CPAMD8, FBN3, RFPL4B, NKAIN1, RP11-234P3.4, RP11-536P16.4, RP11-166N6.1, HMGCR, FAR2, RPS17P14, KCNE5, RP11-599J14.2, SHISA6, LEF1, NASP, SCHIP1, DACH2, LRRC55, SMAD1, SFRP2, SLIT2, DAMA-236L13.19, RP11-536P16.8,
KLF7, SLC7A3, TOX, ADCYAP1, RNF10P1, EBF1, RP11-166N6.3, EBF2, BHMT, BNIP3P15, TMSB15A, RP11-85L21.5, FIGN, CT55, SPAG17, RP11-3B7.7, STMN2, MSANTD3-TMEFF1, CBLN2, DUX4L52, CALHM4, ISL1, NOVA2, PLEKHG4B, LY6G6D,
CBX2, PLEKHG1, RP11-763B22.11, FRRS1L, DDX18P6, RP11-321L2.3, NECAB2, GPR142, CNTN2, RP11-420K14.2, FNDC5, AK4P2, CALCR, DNAI2, NHLH1, ISLR2, SCUBE3, SLIT1, RP13-685P2.8, IGF2BP1, UGT1A13P, XXBAC-BPG181M17.5, MYO15A, RP13-346H10.2, ZIC5,
NSG1, MAPK15, P2RX1, CHRNB3, ZIC2, RP11-335E8.1, LY6G6F, NXF5, KCNK10, SPTLC1P2, ADGRG1, ABCB10P4, CRABP1, DLX2, SOX3, GLI1, FOXI3, MTMR9LP, RP11-292K15.1, GFRA4, HERC2P9, RADX, TEKT2, PLPPR3, CD24,
CPXM1, CYCSP51, CACNG4, ZNF423, CLEC4G, NUDT11, RP11-551L14.8, TMSB15B, IRX2, CCNA1, PRSS46P, LIPC, DGAT2L7P, MAGEE2, SMAD9, CALCB, HMGB3, RP11-11A9.1, FOXN4, IGLL1, DCX, TMEM169, UBTD2, RNF175, RP11-424I3.1,
TFAP2D, AC024162.2, EBF3, PIK3R3, RPL19P1, GALP, RP11-91K8.2, MLLT11, H4C7, RP1-196A12.1, ZNF738, HEPACAM2, CNTN6, STOML3, LARP1BP2, RP11-385J1.3, ADAMTS18, SOD1P3, CCM2L, CEP41, ABCB11, ALPK3, HERC2P2, RP3-510O8.3, ENKUR,
TDRD10, CA8, BCL7A, C14orf132, DOCK11, RP11-124D2.1, PLEKHA8, MACROH2A2, NDST3, LPAR2, AGPAT4, CCER2, IGLV5-45, PRPH, RASSF10, SAPCD1, CD200, RP11-167N4.4, C16orf82, RP11-115M14.1, RPL9P28, CLEC18B, SCN11A, TTC29, DEFA6,
TLE6, RP11-510M2.4, IPO5P1, NTRK1, HNRNPA1, NIFKP1, AC002310.10, NAPSA, RP11-779O18.4, GAB2, RP11-357G3.2, KLHL13, OR7E12P, DEFB126, CYYR1, FGFBP3, PFKFB1, CXCR4, NKAIN4, RP11-206P5.1, TGM6, RP1-37N7.6, HMGB1P16, RAB2B, CALM2,
KCNMB2, ALDH1A1, TMOD4, ZNF711, PBX2, MAGED4, EFNA5, RP11-250H24.7, SEZ6L, EFNB3, CHRNA7, ELAVL3, LLNLF-187D8.1, SDK1, ABAT, ATP6V1B1, CPA5, SLC37A1, SLC25A15P4, MDC1, OR52B4, VSTM5, DPYSL5, VANGL2, RP13-685P2.7
